Phenotype: absent Meckel's cartilage
Species: Mus musculus
Database: Mouse Genome Informatics, Mammalian Phenotype annotations of single-gene genotypes
Description: absence of this cartilage bar in the mandibular arch that forms a temporary supporting structure in the embryonic mandible; gives rise to middle ear bones and sphenomandibular and anterior malleolar ligaments
Identifier: MP:0004439
Parent terms: is a abnormal Meckel's cartilage morphology

Genes whose perturbation gives this phenotype (4):
- Dlx5 (distal-less homeobox 5): Dlx5/Dlx6<tm1Levi>/Dlx5/Dlx6<tm1Levi> PMID:12434331
- Dlx6 (distal-less homeobox 6): Dlx5/Dlx6<tm1Levi>/Dlx5/Dlx6<tm1Levi> PMID:12434331
- Ece1 (endothelin converting enzyme 1): Ece1<tm1Reh>/Ece1<tm1Reh> PMID:9449665
- Ednra (endothelin receptor type A): Ednra<tm1Ywa>/Ednra<tm1Ywa> PMID:9449664; Ednra<tm2.1Hku>/Ednra<tm2.1Hku> PMID:19017795
